# CDX2 (caudal type homeobox 2)

Organism: Homo sapiens
Source: ChIP-Atlas target genes
Method: ChIP-seq peaks within 1 kb of the transcription start site, averaged over public experiments; at most 1,000 genes are listed

Genes ranked by mean peak score (1000):
KMT2A SNX12 ZFP64 ZNF76 HOXC5 CXCL9 DUT AP1M1 WDR74 HSPE1-MOB4 HSPE1 HSPD1 HOXA3 ZNF143 INTS9 HMBOX1 RHOH ZBTB45 HES1 ANKRD40CL HOXC6 NFKBIZ EPRS1 SLC30A10 GUCY2C
MALRD1 ISX HK1 NEK2 TRIM2 C1orf226 HOXC4 JAML HOXA4 DEPP1 STX16 FGFBP1 KRTAP3-1 APOA2 CDH17 SPRED2 TSPAN8 CLRN3 UGT2B10 SH3D19 ZNF226 ALG10 TBL1X CYB5D2 ACOX2
YAP1 DUS4L-BCAP29 DUS4L COG5 HEPH CASP4 DUSP18 ARHGAP45 SIRT4 ARHGEF12 MRPL44 SLC17A4 MAVS ROCK2 SEMA3C RBM25 ATF3 ADGRE5 PDE4D RNPEP TUT1 CDHR5 SEC23A GCNT4 H4C12
TMPRSS4 GSDMB MCTS1 MIA3 CDK5RAP1 NXPE2 TM4SF4 PIK3C2A MATR3 NWD1 NFAT5 MBNL2 RBM47 COX16 ADGRF4 HNMT E4F1 HNF4A MTRNR2L8 CASP5 STAT3 SOX30 C5orf52 TOB1 TPD52
TMEM69 GPBP1L1 RNF145 NR0B2 INTS4 UBR2 TFPT PRPF31 LIMA1 CTSB ENGASE AJUBA CCDC186 CALML4 MGAM2 ATP2B4 CXCL2 GSN HACD2 CASC3 ZNF341 INTS5 ALG10B MRPL21 IGHMBP2
ARHGDIB NUF2 ARHGAP27 AMACR TTI2 ZFP62 HOXB4 TATDN3 NSL1 CCDC90B C12orf57 ADNP ADAP1 FOXN3 PPIL3 NIF3L1 LRRC59 KRT20 LRP2 GRAMD2B JMY IFRD1 SLC45A4 GBA1 H2AC19
H2AC18 SPATA2 MEP1A LRRC31 KMT2D PPP1R3D FAM217B ZMPSTE24 UBB SLC3A1 NCOA5 ZNF721 TCF20 PIGG SLC12A7 SLC33A1 RGPD6 RGPD5 ADD3 SCAF11 MMACHC CCDC163 ADARB1 PCK1 BTNL3
TRIM15 CALM2 CACHD1 GNA14 IL33 SYBU SORL1 YWHAZ MARCHF8 UTP3 ACCS RABEPK S100A2 LMO7 CDC14B CCDC59 RNF43 AMOTL2 PI3 STAT1 FURIN EIF3D PRPF19 POLR2J3 NNMT
JMJD1C UEVLD ZNF501 RIC8B H4C11 MADD YAE1 KNL1 ZNF510 ZCCHC8 TMEM60 PHTF2 LGALS4 DDX23 CGGBP1 C3orf38 PIK3AP1 NOSTRIN NDUFS7 HOXB3 RDH11 EIF3F USP30 THAP1 TAOK3
RAB3C ADGRG1 HHLA2 SRI VILL SMG7 SRP9 OGT PIF1 MARK2 BBS1 OGFOD2 MYO7B DCP1A NFE2L2 CEP120 BATF TM9SF4 NPAS4 SNX5 MGME1 UGT1A8 ARHGEF38 GPA33 TPX2
GOLPH3 KPNB1 CFAP69 CCAR2 SLC7A6 BRCA1 UBXN1 TJP2 MOB4 TMEM248 SLC11A2 PPIL1 H4C15 H4C14 BANP MGAT4A PREPL KCTD5 EMC9 PEX3 ADAT2 TM9SF3 TINAG SH3TC2 PSMD3
OR9Q1 KHSRP IBTK TSPAN12 TSSC4 TAPBPL DNPEP ALKBH3 STK31 KAZN FRA10AC1 DKK3 ARL14 SYNE3 RAPGEFL1 MAB21L4 VIPAS39 CBFA2T2 AHSA1 MAZ ANXA11 TACO1 SYTL2 UGT2B7 SALL4
PRSS23 HOOK1 HEXIM2 SDHAF3 HEPHL1 OIP5 NUSAP1 LRRC10B FABP1 CDCA7 TEFM RAB5B MUC20 TES FEM1A ELP3 SLC25A45 NOX1 IQCF1 VWA2 MKRN2 MYL6B GSTO1 DAGLB TOB2
SMIM31 METRNL KBTBD8 EHF PIH1D1 CSNK1E SHF XDH CYP3A4 PHF8 HAL ZW10 ZNF577 SNX17 EIF2B4 DDX41 MRO BCAR3 GTF2H2C GTF2H2 ZNF512B ZGPAT KHDRBS3 ARFRP1 UBAP2L
MBTPS2 LTAP1 AKR1E2 ZNF384 ZNF789 SPOP NR1D1 MRPS16 EMP1 FABP2 PHKG2 MST1L RTTN EIF2AK2 ARIH1 TOP3B BUD13 STX18 RPL38 TMEM230 SYMPK BLCAP TCIM LZTFL1 DLL3
ZC3H10 MPZL3 COL5A2 POLDIP3 TRMT1 CBLB TYMSOS TYMS USPL1 UBE2J1 HMGB1 SP2 LEKR1 ZSWIM3 NR5A2 ACOT8 MRPL53 CFAP45 SELENOP INTS12 GSTCD WASHC2A TXN2 SMUG1 SKIL
POLD4 STAT6 SPINK1 ID1 PMVK ARMH3 IDH1 AGR2 ABLIM1 FASTKD1 SUPT7L SLC4A1AP KLRC2 GOLGB1 YWHAB MRPS31 DPY19L4 VSX1 PHF12 ACVR1 ZC3H6 TRMT61B MUC13 GSPT1 CKAP5
FDPS CHPT1 MBNL1 ZNF484 PSAP MRPS15 CYP4X1 CYP3A5 CRBN SULT1C2 DNMBP ANKRD17 KDSR KAT6A CLPB THAP10 MMP1 LRRC49 WDR36 KRT8 EPCAM CTNNBL1 GTF2H2C_2 SH3BGRL2 CTU1
CCNL1 ZNF530 RAB30 EIF3E DCTN3 CCDC88A TRIP4 SMG5 PCBP2 MITD1 HIBADH ZC3H15 KANSL3 HPN ZNF438 RAD51B GMDS CCNI OTUD7B TMEM126B DLG2 ERGIC2 MTF2 GSKIP SCNM1
RBBP5 LYSMD1 OPA1 MRPS33 HIKESHI USP54 ZBTB40 P4HA1 ZNF749 PGBD4 EMC7 VPS52 SLC30A4 RPS18 SI NOTCH2 LDHA IQSEC3 CBLIF ANKRD1 POC1A CYTH1 CYCS VWA5A MBD2
KIAA0319 CCDC174 U2SURP TUBAL3 ATP5F1E ZSCAN9 ZNF622 UGT2B15 SLC38A1 MRE11 KIFBP ANKRD49 TARBP2 SELENOH AP3S2 TOMM7 PPFIBP2 MRPL3 PSMD9 PRR5L MYADM HPD CRLS1 AURKAIP1 RAI14
HNF1A TFDP2 NDUFV1 MYL6 ACOT1 TBC1D19 SERTAD3 REG4 VTN HRH1 CWF19L2 PRH1-TAS2R14 KLB ENKUR ALOXE3 SLC51B GTF2IRD2 RPL23A PIBF1 NCAPD2 MRPL51 DIS3 LAMA3 CXCL11 TOMM40L
SLC26A7 GALK2 COPS2 RETNLB VPS50 SEPTIN9 PLEKHM3 LRP6 HEPACAM2 ZNF248 PPME1 DUS3L CPSF4L CDK12 C2CD3 ANK3 ZNF587 MRPS14 PRPF18 PPIP5K2 NDUFAF5 GIN1 ESF1 CXCL8 CSDE1
BMF ATP5F1B TTBK2 SYF2 WHR1 RRN3 RPS7 NME1-NME2 NME1 NCOA3 DXO CS MTRNR2L2 GARS1 CCNDBP1 TSR3 GTF2IRD2B GNPTG NDUFV3 KIF3B ZNHIT3 CALM1 APOBEC1 MRPL19 ILF2
DUSP6 YARS2 SEMA4B G3BP1 CIAO3 VPS9D1 ZNF770 PLD3 IST1 C19orf47 AP3B1 UBE2Z TSFM HERPUD2 DPYSL2 CSTF1 CAMKMT AURKA SLC18A1 RASGRP3 C17orf75 WNK4 JUP VMA12 RTN4
POLDIP2 ZNF764 TMEM144 TMEM125 PLEKHG6 NR1H3 NHSL1 CFAP20 ACP2 DBI C2orf76 DYNLT3 RPL27 TMEM182 SLC67A2 DDX39A TNFAIP1 RNF7 IFT20 STMND1 CGRRF1 SREK1IP1 SCAND1 SC5D IMP4
IARS1 FRYL DPP4 CWC27 VMA22 RASAL2 INTS6 CHKA ATXN2L ADGRF2P PRELID2 PDPR ZSCAN32 ZNF174 TMEM139 NODAL FGF1 SNX19 MANSC1 ICE1 GNAL CLNS1A ZNF362 ZNF33A FYRD1
PIGU KIAA1671 TFRC KMT5B ARF4 ZNF219 ZC3HC1 UTP25 SYNRG PKIB MMP15 H4C4 NDUFC2-KCTD14 NDUFC2 GALNT8 ZNF395 ZNF25 SF3B2 FBXL17 BFSP1 TNFRSF10B TMEM123 RNF5 METTL3 DDX59
BTNL8 AGPAT1 SDHD KCTD3 CLDN4 TXNRD2 SLC25A16 MAPRE2 NDUFA5 HOXB9 ASXL1 TRAF4 SF3B6 PTCD3 POLR1A MTMR4 FAM228B EPC2 ACP3 TMIGD1 RPL37 RANBP2 EVI2B CTDP1 EAPP
TMEM242 TMEM140 SLCO2B1 SH3RF2 PRRC2C NRARP KDM1A DENND1B CTH YME1L1 SERPINA1 PKP4 OGDHL MTIF3 KBTBD7 GULP1 ZFHX3 UBOX5 SNRPC PHIP PBLD HNRNPH3 FASTKD5 DGCR6L AKAP9
TRIB1 TMEM167B SEC16B HEATR1 SLC10A5 SIDT1 KRR1 SMAD7 RPS5 GSK3A NEURL2 MED23 LIF DNASE1 CTSA C11orf65 MARCHF7 FGD3 SURF6 SNAP23 GPBP1 FAM227B DTWD1 TSEN15 NOP16
MCM7 HIGD2A AP4M1 ABT1 LMTK1 RALGAPB SMIM30 SCAF1 PPP6R1 PLIN2 CPVL ATG4C WDR89 TEAD4 SLC25A36 IPO4 H4C3 EHBP1 DPP9 AAR2 RAB18 MYRFL DLG1 SYT8 PPRC1
PNLIPRP1 PAFAH2 LTN1 KBTBD6 GOLGA5 DENND4A ARFGAP1 TLN2 SYTL5 SLC30A6 LIN37 FMO4 DSTYK CUL7 CAPN8 ANKRD13D URGCP UBE2D4 SRSF6 MTG1 MAF1 MAF FANCD2 CRADD CLCN3
ZNF761 STT3A NMNAT1 LZIC LASP1 HSD17B4 COPS7B CHCHD3 BLOC1S6 ARL8B TRUB2 POFUT1 PLAGL2 COQ4 CAND1 BOLA1 ARHGEF28 ST3GAL4 RPS16 PMS1 ORMDL1 ZSCAN30 AQP11 ANAPC5 AARSD1
VTA1 SECISBP2 NMBR MFAP4 HOOK2 EXD2 CLDN12 RHOBTB2 GTF3C3 WDPCP PRORP PPP2R3C NAGK MDH1 FOXA3 PANK1 ARHGAP32 SLC46A1 OTUD6B BTG1 ATP5MF-PTCD1 ATP5MF ARHGAP24 USF1 TSN
TNIK TJP3 BCL2L15 ASMTL ZNF573 SF3B5 RCE1 PRDM11 TMEM177 RPS3A DIDO1 CLEC16A SAR1B PLEKHG1 NRBF2 EIF2B3 DMAP1 DIP2C-AS1 CDC42BPA C12orf43 BAX ATL3 RAB5IF FITM2 PDSS2
FMN1 KCNIP4 FERMT1 FCF1 AREL1 APOLD1 SSBP1 SMAGP RHEB DHRS7B ZNF212 RTEL1 NAALADL2 COG3 ZNF337 RPL24 NEURL3 LY6G6D ITFG2 HBP1 ETV4 ARID4A ZC3H12D VCPIP1 TMEM97
IFTAP C8orf44-SGK3 ARRDC4 TTC36 TMEM259 TMEM25 PPP1R12C CWC25 CREBL2 RSAD1 MTIF2 INTS10 FGFR4 EIF1AD DNAJC2 CLTC BANF1 TMED5 SIRT1 SHANK2 CCDC18 TTC31 STAU1 RPIA RALGAPA2
NPHP1 ATP5MC2 UQCRFS1 RUNDC1 RETSAT RESF1 PTGES3L-AARSD1 PTGES3L ORMDL3 JTB TSLIG3B STX19 S100A16 PSMD8 NR1I2 NOTCH2NLB DDX46 CMTR2 TAMM41 PUS7L PCID2 IRAK4 CUL4A CIZ1 RSRC1
MRPL27 LATS2 EME1 DDX19A CNOT1 ZSWIM6 KDM5B SRCAP PRMT5 PALD1 LOC730183 LGMN KLRC3 ANKRD22 ZNF335 ZBTB20 PEX12 MRPL40 MMP13 MFSD6 HIRA FEZF1 ERP27 PTPN4 MTCL1
